carbonyl reductase (NADPH) activity
Macaca mulatta, Gene Ontology annotations

Catalysis of the reaction: a secondary alcohol + NADP+ = a ketone + H+ + NADPH.

Identifier: GO:0004090
Parent terms: is a alcohol dehydrogenase (NADP+) activity
Aspect: molecular function
Evidence codes: IBA biological aspect of ancestor; IEA electronic annotation

Genes annotated directly (4):
- CBR1 (carbonyl reductase 1): enables, IEA; IBA
- DCXR (dicarbonyl and L-xylulose reductase): enables, IBA
- DHRS4L1 (dehydrogenase/reductase (SDR family) member 4 like 1): enables, IBA
- CBR3 (carbonyl reductase 3): enables, IEA

Genes annotated directly: enables, IBA; IEA (4):
DHRS2 DHRS4 DHRS7 DHRS1
